PMC6138936-13059 2018 1512 MOESM2 ESM.xlsx-SE H1- MSC-Gene-symbol MSC
Homo sapiens, Enrichr library Rummagene transcription factors

Study: PMC6138936
Set type: gene sets mined from supplementary tables of open-access papers
Resource: https://rummagene.com/

Genes (860):
REPS1, GON4L, SF3A3, ABHD14A, MAP4K4, NEDD4L, ARHGEF11, SOS1, ASIC1, SYTL2, COL1A1, TMX2, KTN1, NF1, PLD3, ARAP1, IFT20, ERMARD, ADAM23, OCRL, HMGXB4, STRN3, NABP1, FAHD2B, SLC22A17,
NAPA, EPB41L1, ATXN7L1, ANAPC7, ACIN1, GID4, SSX2IP, CCDC90B, SBF1, NF2, REXO2, RABL2B, LRIF1, ARHGAP12, KRAS, NSG1, ERBIN, NVL, KLF6, ALAS1, LSS, PATL1, SGSM2, PLOD2, PITPNM2,
DMPK, TSC2, IL15, AKT1, IKZF4, TMEM232, VEGFA, RAC1, HYAL2, CHID1, ADGRE5, CSNK1G3, SYNGAP1, SNAPC5, TUFT1, CTNND1, EPSTI1, MAGI1, PIP5K1C, VPS39, SNX16, SCARB1, RALY, PPP4R1, TM9SF1,
HERC4, AKAP10, SKA2, ZNF217, ANKRD11, INTS9, USP10, RNF14, OFD1, ZNF346, MADD, TCFL5, MYNN, LOXL3, SMN2, VCAN, RAB27A, PBRM1, L3MBTL3, CRIM1, SULF1, AKAP13, HECTD3, RAPH1, TFDP3,
METTL26, PKP4, PGF, TRIM6, SELENOI, USPL1, RNH1, CDCA3, ING4, PSAT1, RERE, IQCB1, OXR1, ATXN2L, OSBPL3, BBX, MTMR1, STK40, DNMT3B, EXD2, CTAGE6, FAM222B, FXR1, CRAT, PAPOLA,
DNASE1L1, FLVCR1, PTP4A3, AKAP11, KIF1B, AMD1, FOXM1, ATP2A1, SPATS2L, RHBDD2, MYO1B, ZFAND6, MYL6, UCHL5, CPEB4, ROBO1, GIT2, HMGN3, ODF2L, SFXN2, GLMP, TMEM198, LTBP4, TBC1D23, PINX1,
SMPD4, PLK3, CCDC57, CLSTN1, FKBP5, SOCS4, EIF4G2, DDX52, ADCY6, POSTN, BIN1, PLA2G6, MEST, METTL15P1, NLE1, CIZ1, EPB41L2, SLC30A6, BICRA, MFAP2, MRTFA, EFCAB14, HSPA14, MACROH2A2, RNF146,
BCAR1, SAXO6, RBL1, TMEM263, PAK4, TTI2, TSLIG1, ZNF367, ZFAND5, NAA11, VLDLR, CDCA7, TAMM41, RAPGEF6, NLGN4Y, IRF3, RAI14, DNM1L, PIGL, LETMD1, DDX42, ACTN1, DMD, SSBP4, ZC3H4,
PTPN23, CTTN, TMEM150A, MPI, PLEC, CTAGE9, ABCB6, BLOC1S6, STYXL1, NFYA, MMS22L, PKIG, NFAT5, SLC68A1, PLSCR3, ZNF655, SREBF1, PPFIBP1, SREBF2, SMN1, ACAA1, FAM53C, RO60, RBCK1, FRMD4A,
CTDP1, MPDZ, CAD, U2AF1L4, SLC25A23, TRIP10, AP1G2, IQGAP3, CRELD1, ENTR1, CASK, SYNE1, NUMB, MINK1, DDR1, MFSD8, SLC19A1, SECISBP2, APH1B, WDR19, APLP2, TMEM141, MLLT10, SFXN4, PIEZO2,
FBLN2, BNIP1, ACOX1, ADGRE2, COL4A6, USP53, P2RX4, SYNE2, EIF3CL, UNC13A, SBF2, SRCAP, ARVCF, CTSC, OSBPL8, LIMCH1, ZMIZ1, EEF1D, ADCY9, ZIK1, BCOR, PAM, PRDM2, NEURL4, SETD5,
ABLIM3, TASOR2, ITGB1BP1, SEC16A, DROSHA, PHKA2, DIAPH2, CBLB, ANK3, NDUFV3, SSH2, ZFYVE21, LDB2, ZNF143, STIM2, MGRN1, YTHDC2, UBAP2, HDAC10, CERS4, SLC15A3, CTAGE15, PLPP1, CCDC68, PARD3,
FBXO38, HNRNPDL, DNA2, SIGIRR, BBC3, RILP, U2AF1, MARK2, LIAS, FANCE, NEDD1, CTAGE8, NAA16, RUNX1T1, OPA1, TIMM9, NDEL1, ATP5F1C, ARHGEF10, FBXL4, CBY1, SUSD1, AP1B1, WASF3, PLAA,
CARM1, MAPT, PPP1CB, MKNK1, ATP5MK, APOM, PRXL2C, CYBC1, RNF38, SLC29A1, GABRE, ATP6V0B, DRC4, DCAF6, ACSL3, MORF4L2, LRRC23, IFFO1, NGLY1, NFIB, DTWD1, NBN, GRIA4, ALG13, SON,
DENND1B, SLC25A52, MAP4, MRPL52, THOC5, EML4, TFDP1, LHPP, USO1, CSF1, PTBP3, SUN1, FBLN1, ZFYVE9, SYNRG, LTBP1, ADD1, RBM26, CLDN12, SMTN, CTAGE1, TXNDC11, ZNF664, CAMLG, DHX32,
PUM2, KCTD20, CARHSP1, SEMA4F, MARK3, ATOSA, YAF2, NAXD, NT5E, ZFAND3, CCDC14, TSPAN4, SPATA20, ROBO2, DGLUCY, ABLIM1, ZDBF2, SERPING1, GAA, CAMKK2, TMEM59, METTL22, IBTK, LYRM1, DGUOK,
SOCS7, RBM6, ANKRD13D, MICAL2, ENAH, EIF4G1, MEGF8, CSNK1D, SDK1, AURKB, NUP62, KDM6A, FLNA, SMARCD1, MACROH2A1, MAP2K7, STEAP3, EGLN1, PDP1, EXOC1, RABL2A, TPM1, PRRC2A, PSMA2, SPTAN1,
SRSF3, CLASP1, CCDC150, TNRC18, WDR45, ZDHHC16, STRADA, FMNL3, HDAC7, NR4A1, MTCH2, UTY, SUV39H2, EIF4G3, STX16, SPAG9, ABI2, SCRIB, CDC42BPB, TP53I11, PTK2, ATP2C1, TRERF1, CKLF, ASNS,
NTM, TMTC4, TYK2, SLC2A8, FGFR1, APBB2, SLC33A2, FUBP3, OSBPL9, ARL16, AP2A2, EPB41, DTX2, AKAP9, CYP2S1, ARHGEF1, FN1, TNPO1, METTL15, SMARCC2, SPG11, COBLL1, MYO9A, GUK1, ODF2,
SLC25A51, SANBR, LDAH, ADGRL1, EMC8, RREB1, TMEM129, FYRD1, CASP8, MSI2, MED15, MBNL2, ZMYND8, PPP6R2, ACOT9, CLK1, ADAM15, RC3H2, ACSL4, TXNL4A, RCC1, DCAF17, KRIT1, SLC4A7, CCDC112,
HM13, ASB1, BCLAF1, NAV2, PLEKHM2, LRRFIP1, NDUFB3, VAV2, TM7SF3, B3GALNT1, YPEL5, ERG, PIKFYVE, NUMA1, EP400, DEPDC5, GNG2, DEPDC1, PPP3CB, ADD3, MPZL1, XIAP, TMEM161B, CCSER2, YIPF1,
MAP3K3, EFEMP1, ACACA, DIAPH1, CRACD, MPHOSPH9, TBC1D1, SEC31A, TRIM35, USP9Y, TRIM36, VCL, DENND4C, NKD2, HNRNPR, DEDD2, CASP8AP2, FCGRT, AJUBA, DMTF1, TRIM65, SPP1, GOLGA4, GCAT, CTAGE4,
DLG1, CHTF18, ABI1, PLEKHA2, PBX1, CREM, IQSEC1, NAB1, HAUS7, SEMA3F, SLK, HMGCR, PAMR1, PRKACA, PPP4R3B, FERMT2, SLC37A3, TPPP3, MYRF, TBC1D14, NRM, SVIL, SMC1A, USP8, CARD10,
SHMT1, LRRFIP2, UBR4, NCOR2, PSMG4, PIF1, AAAS, CREBBP, PPHLN1, LARGE1, MIA2, TCF7L2, NID2, ANKRD6, LMO7, DNAJC21, RECQL, CLCN3, MLPH, ACAP3, DMAC2, TGFBR2, CC2D2A, RTTN, DENND5A,
STPG1, OPN3, INO80E, UBL7, GRAMD2B, BAIAP2, ERP29, SMG7, ZNF267, JAKMIP2, MBNL1, ADGRL2, YTHDF2, SNCAIP, FBXW8, TAP2, AMPD2, DEF8, RRBP1, ATP11C, WNK1, EDIL3, JMJD1C, ARHGAP39, RAB28,
DMXL1, NR1H3, DESI2, TOM1L2, RGS14, COMTD1, EIF3C, BOLA3, POMT2, DGKD, KPNA1, ARHGEF19, HAUS8, EFS, PTPRS, MTSS2, TCEAL9, FAM161A, DOCK7, ECT2, GAB1, STXBP6, RHOT1, OMA1, TBC1D9B,
RTN4, FNIP1, CYRIB, MIS12, ISOC2, CTC1, EPHB6, ADGRG6, BCL2L11, EHBP1, ARHGEF40, SYK, ANO8, NAPB, ADORA1, SLC9D1, BIRC8, ZRANB2, TJP1, NIP7, COASY, NAE1, CHKA, IKBKE, TPCN2,
MBNL3, PER1, RPAIN, ANK2, NEK1, MTA1, BAIAP2L2, TAF5, PRELID2, ST7, PIEZO1, ZDHHC7, CREB1, IP6K2, ENTREP3, P4HA2, BID, CLIP1, DTYMK, BIRC6, GPC2, SCAF8, PCED1A, IGF2BP3, MYO1E,
RECQL4, PCNT, PARP12, LAMP1, NLGN4X, ANAPC1, YY1AP1, ADAM22, SF1, ARFIP1, TFAM, MAP3K4, SLC25A29, ATP6V1H, ZMYM2, LSM14B, VEZT, RNASE4, SEC61A2, ST6GALNAC6, TPD52L1, CCDC77, NASP, AGPAT1, CD44,
RMP64, ARHGDIA, GGA3, TRPC1, MYOF, R3HDM1, RCOR3, KIAA1217, SMC5, NMT1, NFE2L1, NUP58, QDPR, GORASP1, ALDH1L2, SLC66A2, HCFC2, PATZ1, FOXP1, MBD1, TARS2, BAZ2B, TSSC4, CD47, CCND3,
PFKM, ACSF3, CD46, HAUS4, MTA3, ITGA6, CASP2, PALM, CA5B, SPART, EIF4E2, TUBE1, KIAA0040, TRIM33, B4GALNT4, GALE, GOLGB1, TANGO2, NOA1, SULF2, TGIF1, BPTF, ARFIP2, CHMP1A, USP54,
RBFOX2, PPIP5K2, PRDM5, TNC, NME1, C1D, RNFT1, CARS1, PCSK6, SLC29A2, MX2, ANAPC11, PLCH1, PPIP5K1, TCF12, KIF13A, TRIM46, CCDC28B, ZSCAN12, UBTF, AFMID, PCMTD1, RALGPS2, NFATC3, MPST,
NHSL1, VRK3, POMT1, EBPL, HPS1, MFF, MAP3K7, USP34, UEVLD, ATP6V0A1, JARID2, ATXN1, TPD52L2, SLC26A6, FDPS, OCIAD1, MX1, PEX2, FAHD2A, OARD1, STAG2, PREPL, SFXN5, SDR39U1, FBXO44,
BRD8, TESK2, TMEM63B, HNRNPAB, STX2, MICU3, ANKRD10, HMGCS1, TET1, YBX3, ZFP62, EIF6, RWDD3, WDR73, TOR2A, MIB2, OSBPL6, KSR1, EDRF1, HCFC1R1, CLK2, TCF4, RAC2, PNISR, INPPL1,
AVL9, THEMIS2, ST6GALNAC4, PI4KB, AUTS2, PHLDB2, KANSL1, USP28, G6PC3, CENPE
